PIP(18:1(9Z)/20:3(8Z,11Z,14Z))
Homo sapiens, Harmonizome dataset HMDB Metabolites of Enzymes

Link: http://www.hmdb.ca/metabolites/HMDB09979
Set type: metabolite
Association: protein-metabolite associations by manual literature curation
Measurement: association by literature curation

Genes (80):
- ATP9A (ATPase phospholipid transporting 9A)
- PREX1 (phosphatidylinositol-3,4,5-trisphosphate dependent Rac exchange factor 1)
- PLCB3 (phospholipase C beta 3)
- PISD (phosphatidylserine decarboxylase)
- PTEN (phosphatase and tensin homolog)
- PIGO (phosphatidylinositol glycan anchor biosynthesis class O)
- PLCG1 (phospholipase C gamma 1)
- ATP11B (ATPase phospholipid transporting 11B (putative))
- PITPNA (phosphatidylinositol transfer protein alpha)
- PLCB2 (phospholipase C beta 2)
- PITPNM1 (phosphatidylinositol transfer protein membrane associated 1)
- PIGN (phosphatidylinositol glycan anchor biosynthesis class N)
- ATP8A2 (ATPase phospholipid transporting 8A2)
- PLCH2 (phospholipase C eta 2)
- CAVIN2 (caveolae associated protein 2)
- PITPNB (phosphatidylinositol transfer protein beta)
- PIGA (phosphatidylinositol glycan anchor biosynthesis class A)
- PIP4P1 (phosphatidylinositol-4,5-bisphosphate 4-phosphatase 1)
- PLCD4 (phospholipase C delta 4)
- ATP8B4 (ATPase phospholipid transporting 8B4 (putative))
- PIGQ (phosphatidylinositol glycan anchor biosynthesis class Q)
- PIGT (phosphatidylinositol glycan anchor biosynthesis class T)
- ATP11C (ATPase phospholipid transporting 11C (ATP11C blood group))
- PTDSS1 (phosphatidylserine synthase 1)
- PLA1A (phospholipase A1 member A)
- PIGU (phosphatidylinositol glycan anchor biosynthesis class U)
- PLCZ1 (phospholipase C zeta 1)
- PIK3CG (phosphatidylinositol-4,5-bisphosphate 3-kinase catalytic subunit gamma)
- PLCG2 (phospholipase C gamma 2)
- PLCB4 (phospholipase C beta 4)
- INPP5D (inositol polyphosphate-5-phosphatase D)
- PITPNM2 (phosphatidylinositol transfer protein membrane associated 2)
- ASAP1 (ArfGAP with SH3 domain, ankyrin repeat and PH domain 1)
- PITPNC1 (phosphatidylinositol transfer protein cytoplasmic 1)
- PIP4P2 (phosphatidylinositol-4,5-bisphosphate 4-phosphatase 2)
- PLSCR4 (phospholipid scramblase 4)
- PIGC (phosphatidylinositol glycan anchor biosynthesis class C)
- ATP8A1 (ATPase phospholipid transporting 8A1)
- PIGX (phosphatidylinositol glycan anchor biosynthesis class X)
- PIK3C3 (phosphatidylinositol 3-kinase catalytic subunit type 3)
- PIGL (phosphatidylinositol glycan anchor biosynthesis class L)
- PIGB (phosphatidylinositol glycan anchor biosynthesis class B)
- ATP10A (ATPase phospholipid transporting 10A (putative))
- PLCB1 (phospholipase C beta 1)
- PIK3CD (phosphatidylinositol-4,5-bisphosphate 3-kinase catalytic subunit delta)
- PLCD3 (phospholipase C delta 3)
- PLTP (phospholipid transfer protein)
- PLCE1 (phospholipase C epsilon 1)
- ATP8B2 (ATPase phospholipid transporting 8B2)
- INPPL1 (inositol polyphosphate phosphatase like 1)
- PLCXD2 (phosphatidylinositol specific phospholipase C X domain containing 2)
- PIGH (phosphatidylinositol glycan anchor biosynthesis class H)
- ATP11A (ATPase phospholipid transporting 11A)
- PLCXD3 (phosphatidylinositol specific phospholipase C X domain containing 3)
- PIGV (phosphatidylinositol glycan anchor biosynthesis class V)
- ATP10B (ATPase phospholipid transporting 10B (putative))
- ACAP1 (ArfGAP with coiled-coil, ankyrin repeat and PH domains 1)
- PLSCR5 (phospholipid scramblase family member 5)
- PIK3CA (phosphatidylinositol-4,5-bisphosphate 3-kinase catalytic subunit alpha)
- PIK3CB (phosphatidylinositol-4,5-bisphosphate 3-kinase catalytic subunit beta)
- PLCH1 (phospholipase C eta 1)
- PIGW (phosphatidylinositol glycan anchor biosynthesis class W)
- PLCXD1 (phosphatidylinositol specific phospholipase C X domain containing 1)
- PIGF (phosphatidylinositol glycan anchor biosynthesis class F)
- PITPNM3 (PITPNM family member 3)
- PLSCR2 (phospholipid scramblase 2)
- PIGM (phosphatidylinositol glycan anchor biosynthesis class M)
- PIGZ (phosphatidylinositol glycan anchor biosynthesis class Z (Gwada blood group))
- PIGY (phosphatidylinositol glycan anchor biosynthesis class Y)
- PLEKHA8 (pleckstrin homology domain containing A8)
- PIGG (phosphatidylinositol glycan anchor biosynthesis class G (EMM blood group))
- PIGS (phosphatidylinositol glycan anchor biosynthesis class S)
- ATP8B3 (ATPase phospholipid transporting 8B3)
- PTDSS2 (phosphatidylserine synthase 2)
- PLCD1 (phospholipase C delta 1)
- ATP10D (ATPase phospholipid transporting 10D (putative))
- TPTE2 (transmembrane phosphoinositide 3-phosphatase and tensin homolog 2)
- PLSCR3 (phospholipid scramblase 3)
- ATP8B1 (ATPase phospholipid transporting 8B1)
- PLSCR1 (phospholipid scramblase 1)
